Organism: Homo sapiens
Source: miEAA, GO Annotations indirect mature

microRNAs (123):
hsa-let-7e-5p, hsa-miR-1-3p, hsa-miR-1227-3p, hsa-miR-1247-3p, hsa-miR-1273h-5p, hsa-miR-1297, hsa-miR-1304-3p, hsa-miR-1306-5p, hsa-miR-1307-3p, hsa-miR-1343-3p, hsa-miR-143-5p, hsa-miR-1827, hsa-miR-1910-3p, hsa-miR-1976, hsa-miR-203b-3p, hsa-miR-21-5p, hsa-miR-218-5p, hsa-miR-219a-2-3p, hsa-miR-23a-5p, hsa-miR-23b-5p, hsa-miR-2467-3p, hsa-miR-26a-5p, hsa-miR-26b-5p, hsa-miR-30b-3p, hsa-miR-30c-1-3p,
hsa-miR-30c-2-3p, hsa-miR-3155a, hsa-miR-3155b, hsa-miR-335-5p, hsa-miR-3612, hsa-miR-3622a-3p, hsa-miR-3622b-3p, hsa-miR-3664-3p, hsa-miR-3689a-3p, hsa-miR-3689b-3p, hsa-miR-3689c, hsa-miR-370-5p, hsa-miR-377-5p, hsa-miR-3929, hsa-miR-3974, hsa-miR-4252, hsa-miR-4257, hsa-miR-4279, hsa-miR-4284, hsa-miR-4293, hsa-miR-4433a-3p, hsa-miR-4465, hsa-miR-4478, hsa-miR-452-5p, hsa-miR-455-3p,
hsa-miR-4638-5p, hsa-miR-4649-3p, hsa-miR-4676-3p, hsa-miR-4695-3p, hsa-miR-4695-5p, hsa-miR-4722-3p, hsa-miR-4722-5p, hsa-miR-4738-3p, hsa-miR-4768-3p, hsa-miR-4772-3p, hsa-miR-4775, hsa-miR-4793-3p, hsa-miR-484, hsa-miR-485-5p, hsa-miR-5001-3p, hsa-miR-508-5p, hsa-miR-510-5p, hsa-miR-512-5p, hsa-miR-5186, hsa-miR-548g-3p, hsa-miR-550b-2-5p, hsa-miR-5571-5p, hsa-miR-564, hsa-miR-5690, hsa-miR-5693,
hsa-miR-5698, hsa-miR-590-3p, hsa-miR-6086, hsa-miR-615-3p, hsa-miR-6499-3p, hsa-miR-650, hsa-miR-6511a-5p, hsa-miR-6512-3p, hsa-miR-6513-3p, hsa-miR-6516-5p, hsa-miR-660-3p, hsa-miR-665, hsa-miR-6715b-3p, hsa-miR-6720-5p, hsa-miR-6727-3p, hsa-miR-6736-3p, hsa-miR-6741-3p, hsa-miR-6747-3p, hsa-miR-6752-3p, hsa-miR-6765-3p, hsa-miR-6777-3p, hsa-miR-6778-3p, hsa-miR-6779-5p, hsa-miR-6780a-5p, hsa-miR-6783-3p,
hsa-miR-6787-3p, hsa-miR-6788-5p, hsa-miR-6791-3p, hsa-miR-6807-5p, hsa-miR-6808-5p, hsa-miR-6829-3p, hsa-miR-6836-3p, hsa-miR-6840-3p, hsa-miR-6849-3p, hsa-miR-6852-5p, hsa-miR-6884-5p, hsa-miR-6890-3p, hsa-miR-6893-5p, hsa-miR-7158-3p, hsa-miR-7160-5p, hsa-miR-7703, hsa-miR-7977, hsa-miR-8062, hsa-miR-887-5p, hsa-miR-891a-3p, hsa-miR-892c-3p, hsa-miR-939-3p, hsa-miR-940

microRNA set: UDP-glucose:glycoprotein glucosyltransferase activity (GO:0003980)
